Compound: CRA_10655
Species: Homo sapiens
Database: Probes & Drugs

Targets (6):
- F10 (coagulation factor X): biochemical pActivity 5.82
- F2 (coagulation factor II, thrombin): biochemical pActivity 4.82
- PLAT (plasminogen activator, tissue type): biochemical pActivity 6.16
- PLAU (plasminogen activator, urokinase): inhibitor; biochemical pActivity 6.66
- PLG (plasminogen): biochemical pActivity 6.22
- PRSS1 (serine protease 1): biochemical pActivity 6.71
